GO term: autophagosome-lysosome fusion
Species: Mus musculus
Database: Gene Ontology annotations
Description: The process in which autophagosomes, double-membraned vesicles containing cytoplasmic material, fuse with a vacuole (yeast) or lysosome (e.g. mammals and insects). In the case of yeast, inner membrane-bounded structures (autophagic bodies) appear in the vacuole. Fusion provides an acidic environment and digestive function to the interior of the autophagosome.
Identifier: GO:0061909
Synonyms: autophagosome-vacuole fusion
Parent terms: is a vesicle fusion; part of macroautophagy
Aspect: biological process
Evidence codes: IBA biological aspect of ancestor; IEA electronic annotation; IMP mutant phenotype; ISO sequence orthology; ISS sequence or structural similarity

Genes annotated directly (14):
- Atp13a2 (ATPase type 13A2): involved in, IMP PMID:30538141; IBA; IEA; ISO
- Cln3 (CLN3 lysosomal/endosomal transmembrane protein, battenin): involved in, IMP PMID:26450516
- Diaph3 (diaphanous related formin 3): acts upstream of or within, IMP PMID:33036023
- Epg5 (ectopic P-granules 5 autophagy tethering factor): involved in, IBA
- Lmx1b (LIM homeobox transcription factor 1 beta): acts upstream of, IMP PMID:25915474
- Pip4k2a (phosphatidylinositol-5-phosphate 4-kinase, type II, alpha): involved in, IMP PMID:29727621; IEA
- Pip4k2b (phosphatidylinositol-5-phosphate 4-kinase, type II, beta): involved in, IMP PMID:29727621; IEA
- Pip4k2c (phosphatidylinositol-5-phosphate 4-kinase, type II, gamma): involved in, IEA
- Plekhm2 (pleckstrin homology and RUN domain containing M2): involved in, ISS
- Rubcnl (RUN and cysteine rich domain containing beclin 1 interacting protein like): involved in, ISS; IBA; ISO
- Stx17 (syntaxin 17): acts upstream of positive effect, ISO | involved in, ISS; IEA; ISO
- Vps11 (VPS11, CORVET/HOPS core subunit): involved in, ISO
- Vps16 (VSP16 CORVET/HOPS core subunit): involved in, ISO
- Ykt6 (YKT6 v-SNARE homolog (S. cerevisiae)): involved in, IBA

Genes annotated directly: involved in, ISS; IEA; ISO (6):
C9orf72, Plekhm1, Rab2a, Rab39a, Tom1, Vps39

Genes annotated directly: involved in, IEA; ISO (4):
- Vps18 (VPS18 CORVET/HOPS core subunit)
- Arl8b (ADP-ribosylation factor-like 8B)
- Vps33a (VPS33A CORVET/HOPS core subunit)
- Vps41 (VPS41 HOPS complex subunit)
